Disease: Cannabis Abuse
Species: Homo sapiens
Database: DisGeNET, curated associations
UMLS: C0006868
Class: Mental or Behavioral Dysfunction

Associated genes (10):
- CNR1 (cannabinoid receptor 1): score 0.31; CTD; 1 papers
- AKT1 (AKT serine/threonine kinase 1): score 0.30; CTD; 1 papers
- CALM1 (calmodulin 1): score 0.30; CTD; 1 papers
- CALM2 (calmodulin 2): score 0.30; CTD; 1 papers
- CAMK2B (calcium/calmodulin dependent protein kinase II beta): score 0.30; CTD; 1 papers
- SCARB1 (scavenger receptor class B member 1): score 0.30; CTD; 1 papers
- FDFT1 (farnesyl-diphosphate farnesyltransferase 1): score 0.30; CTD; 1 papers
- ABCB1 (ATP binding cassette subfamily B member 1): score 0.30; CTD; 1 papers
- APOL2 (apolipoprotein L2): score 0.30; CTD; 1 papers
- GCC1 (GRIP and coiled-coil domain containing 1): score 0.30; CTD; 1 papers
